# ONECUT2 (one cut homeobox 2)

Organism: Homo sapiens
Source: ChEA3 tissue library, all tissues
Content: genes co-expressed with the factor in samples of this tissue

Co-expressed genes (300):
GFY, DRD2, RP11-805F19.4, LHX9, DCX, MAB21L1, THSD7A, STMN2, CTC-512J12.7, NCAM1, ONECUT3, NKAIN1, GAP43, SLC5A7, TCF7L2, TFAP2D, RP11-79D8.2, MSANTD3-TMEFF1, CELF6, ATCAY, ELAVL2, NR2F1, MAP1B, EBF1, NEFMP1,
CELF3, NEFM, NRN1, CACNA1B, FAXC, ELAVL4, INA, AUTS2, TEX14BP, KIF5C, GDAP1L1, MYT1, MAP6, NFASC, CRMP1, CAMK2N2, GNG3, GNAL, SERTAD4, STMN4, ERLEC1P1, CHRNA4, GTF2IP1, UNCX, TUBA1A,
MEX3A, CELSR3, TAGLN3, CACNA2D1, GPC2, RP11-471G13.2, EVX2, NHLH2, BASP1, MARCKSL1, PGM2L1, SCN3A, NHLH1, PHF21B, CELF4, SETP4, SCAPER, RGS8, RP11-747H12.5, MVK, SYT4, L1CAM, H3-3A, GPRASP1, GPM6A,
MANEAL, SLC4A8, RP11-5A11.1, UCHL1, SLC17A6, CSRNP3, CELF5, DRAXIN, RP3-403A15.5, TUBB2B, CDK5R1, TPSG1, PAK3, RUFY3, ELAVL3, TUBB3, DNAAF2, NSG1, NEUROG3, SESTD1, ZFHX4, PRPH, MDGA1, SEZ6L2, C11orf91,
CSNK1E, SMG1P6, NACAD, HCN3, GPR173, GNG4, RBFOX2, FNDC5, KIAA0408, BRINP1, DPYSL4, CDH12P1, CDH12P3, RP11-974F13, KLC1, EBF3, DUSP8, SORCS3, SBK1, NMNAT2, NIPSNAP1, ZNF292, CCNI, ADGRL3, RASAL2,
STOX2, KIF21A, PCBP4, TCAF1, TXNL4A, TLX3, ONECUT1, CASTOR3P, CDH12P4, SHC2, BRSK2, DPP6, TMEM35A, AP000593.6, TRPV1, SLIT1, PAFAH1B3, TMSB15B, NR2F2, IGF2BP2, BARHL2, CEP170, TNRC6C, MAGED4B, ST8SIA2,
SLC10A5, MAP2, DPYSL3, MATCAP1, ASIC1, KALRN, KRT18P52, KIF3A, PHOX2B, SRRM4, XPR1, BEX2, LHX5, GSK3B, NOS1AP, XKR4, BICD1, GAL3ST4, LRCH2, MAGI3, SRGAP3, RP11-456P18.2, NREP, KHDRBS3, CACNA1A,
PNISR, ZNF704, AKAP6, SRRM3, RP11-465N4.2, CNIH2, CES5AP1, PRR36, ZNF618, C1QL4, RP1-281H8.3, PLEKHA6, NEFL, IGDCC3, GKAP1, CTNND2, ISLR2, KCNT2, PSD2, XKR7, SHISA7, LEMD1, RPS6KL1, DCAF7, KIAA1549,
FIMP1, ITSN1, CRABP1, ARMCX7P, RBP1, GREB1L, PTPRD, CNTNAP2, PAK5, CLASP2, ST8SIA1, NAV1, EN2, CPNE9, GPRIN1, ATP8A2, SSBP3, RP11-768G7.1, NEDD4L, TMSB10, MAB21L2, DCC, RUNX1T1, GDF11, RALYL,
RP11-326E7.1, LINGO1, EVI5L, ZC2HC1A, KIDINS220, AGAP1, ZNF428, FNBP1L, ZCCHC12, KMT5B, RTN1, GS1-531I17.3, NLGN1, DNER, KLHDC10, MAPT, SCN3B, CLCN2, LASP1NB, SLC35E2B, ZSCAN18, KLHL29, RP11-382A20.3, DNAJB5, NPM1P40,
CCDC112, CYTH2, P2RX3, LHX2, CTD-2325K12.1, RP11-700P18.2, HOXB5, LUC7L, RP11-350G24.2, ATAT1, POLR3DP1, OLIG3, NRXN1, SOBP, PRDM6, GNAZ, INSM1, TMEM163, KIF1B, GNAS, ROBO2, UBTD2, CRP, SMPD3, SCRT1,
KHDRBS1, WSB1, DDAH2, KATNAL1, ADAMTS13, SEPTIN3, DPYSL5, NARF, ANK3, CDKN1C, EVX1, DACH2, GABRR1, SNAPC3, GALR1, GLRA2, DCLK1, TTC3, ARHGAP33, IL7, DISP3, WDR17, TMEM169, LSM11, VAT1L
